Abnormal periungual morphology
Homo sapiens, Human Phenotype Ontology gene annotations

An abnormality of the region around the nails of the fingers or toes.

Identifier: HP:0100803
Synonyms: Abnormality of the periungual region
Parent terms: is a Abnormal nail morphology; is a Regional abnormality of skin
Child terms with annotated genes: Paronychia (18); Periungual erythema (6); Ungual fibroma (3)

Genes with this phenotype in their diseases (3):
- LAMA3 (laminin subunit alpha 3): Laryngo-onycho-cutaneous syndrome (ORPHA:2407, frequent)
- NFKB2 (nuclear factor kappa B subunit 2): Deficiency in anterior pituitary function-variable immunodeficiency syndrome (ORPHA:293978, frequent)
- NSDHL (NAD(P) dependent 3-beta-hydroxysteroid dehydrogenase NSDHL): CHILD syndrome (ORPHA:139, frequent)

Further genes annotated to more specific terms (26):
ADAM17 BLM CEBPE DNASE1 FCGR2A FCGR2B IFNG ITPR3 KIF1A KRT16 KRT17 KRT6A KRT6B LAMB3 LAMC2 MBTPS1 MBTPS2 RETREG1 SCN9A SLC39A4 STAT3 STING1 TREX1 TSC1 TSC2
WNK1
